Gene set: mmu-miR-30b-5p
Species: Mus musculus
Database: Enrichr library miRTarBase 2017
Set type: experimentally supported targets of a microRNA
Resource: http://mirtarbase.mbc.nctu.edu.tw/

Genes (38):
- Aicda (activation-induced cytidine deaminase)
- Amer1 (APC membrane recruitment 1)
- Bach2 (BTB and CNC homology, basic leucine zipper transcription factor 2)
- Camk4 (calcium/calmodulin-dependent protein kinase IV)
- Cd300a (CD300A molecule)
- Cdk13 (cyclin dependent kinase 13)
- Cep170b (centrosomal protein 170B)
- Csf1 (colony stimulating factor 1 (macrophage))
- Dpy19l1 (dpy-19 like C-mannosyltransferase 1)
- Eno2 (enolase 2, gamma neuronal)
- Fam227a (family with sequence similarity 227, member A)
- Gskip (GSK3B interacting protein)
- Hoxb3 (homeobox B3)
- Il18r1 (interleukin 18 receptor 1)
- Ing1 (inhibitor of growth family, member 1)
- Ints12 (integrator complex subunit 12)
- Lpar3 (lysophosphatidic acid receptor 3)
- Mtdh (metadherin)
- Neurod1 (neurogenic differentiation 1)
- Nfatc3 (nuclear factor of activated T cells, cytoplasmic, calcineurin dependent 3)
- Oga (O-GlcNAcase)
- Pgr (progesterone receptor)
- Pigh (phosphatidylinositol glycan anchor biosynthesis, class H)
- Ptrhd1 (peptidyl-tRNA hydrolase domain containing 1)
- Reep4 (receptor accessory protein 4)
- Rrad (Ras-related associated with diabetes)
- Serpine1 (serine (or cysteine) peptidase inhibitor, clade E, member 1)
- Six4 (sine oculis-related homeobox 4)
- Slc16a1 (solute carrier family 16 (monocarboxylic acid transporters), member 1)
- Strip1 (striatin interacting protein 1)
- Tbc1d5 (TBC1 domain family, member 5)
- Tnrc6b (trinucleotide repeat containing 6b)
- Tomm70a (translocase of outer mitochondrial membrane 70A)
- Wdr44 (WD repeat domain 44)
- Wdr89 (WD repeat domain 89)
- Zfp711 (zinc finger protein 711)
- ZNF25
- ZNF446
